Organism: Homo sapiens
Source: ChEA3, GTEx co-expression library
Content: the 300 genes whose expression follows the factor's most closely across GTEx samples

Co-expressed genes (300):
ARX, CPZ, PROK1, KLHDC8A, FOXL2NB, PWWP3B, AFAP1-AS1, FOXL2, WFIKKN2, SIGLEC11, WT1-AS, LRRC17, CLSTN2, UBXN8, MCC, IGSF10, FSHR, NRK, RBP1, C7, SIGLEC16, DUBR, LINC01391, GREB1, IGFBP5,
ACSM3, PABIR3, VLDLR-AS1, RASL11B, CRYGD, GLI2, LEMD1-AS1, ECEL1, LINC02126, HS3ST1, SYTL4, WIPF3, NR2F2-AS1, SIMC1, VLDLR, LETR1, LINC01262, DIO3OS, RPL3, PEG3, ANGPTL5, BAMBI, SNCAIP, ALMS1P1, MEX3A,
KCNT2, ST13, OBSL1, TCEAL1, SNHG32, ADRB3, EML5, LPAR4, GATA4, KLF3-AS1, MMP21, GSTM5, FKBP7, TENM4, ZMYM3, TCEAL9, GATA6, MSH6, TCEAL4, MTRNR2L4, CCDC8, RPS8, ZIM2, FBXO21, PDGFRA,
WASIR1, NR2F2, BST2, EPCIP, SLC25A17, INHA, PRPS2, MORF4L2, SULT1C4, CDH11, TTC8, WT1, ADAMTS16, ADAMTS9-AS2, NXPH2, CHST7, NLGN4X, TSHZ3, ROBO3, RPL13A, PLA2G5, PLCXD3, TSHZ1, ADAMTS1, MDK,
TMSB15B, NGF, TRIB2, TMEM98, PCDHB5, MMP23B, DRC9, ASIP, TIMP2, MAMLD1, SMC5, GXYLT2, SOX4, MEG3, TMEM221, LINC00924, CDH23, NFATC4, LINC02102, KCNMB2, PABPC5, TTC28, PHF6, FPGS, CCNB1IP1,
SGCE, SCML1, STT3B, HNRNPA1, CPED1, TARID, RPL10, HS6ST2, NUDT10, SULF2, ASXL3, UBE2Q2P1, BNC2-AS1, CCDC194, RPL5, GALNT10, PCDHB15, VGLL4, BNC2, LINC01359, NECAB3, PCDHGA2, CFAP418, PCOLCE-AS1, CFH,
PRDM5, MIR100HG, LINC00908, SSBP3, PKDCC, ZFPM2, ZNF660, ECM2, METAP1D, KIAA1328, NXF4, EDNRA, LINC02021, ZNF512, SMARCA1, ZNF559, AMHR2, PCDHGB6, POLDIP3, ZFP28, C12orf57, CDK15, ZFTA, COL18A1, DNM3OS,
SLC16A4, LINC01659, ZCCHC18, SCML2, NXNL2, CRTC3, DENND5B, CEP120, KCNQ1OT1, PCDHB9, ZNF471, MIR503HG, CDAN1, SLC8B1, RYK, EEF2, SPART-AS1, FGFR1OP2, MAP7D3, PRMT9, CNTLN, TRO, GASK1B-AS1, OSR2, GOLGA6L4,
URAHP, CCDC39, EPC2, CRIPTO3, TRPC1, IGDCC4, TBC1D2B, NYNRIN, PBX3, GABPB2, SLC7A2, SLC4A3, COL16A1, ZNF66, ARMCX4, SPART, CRIPTO, BTNL2, C1S, ZNF618, CCDC170, CPSF6, ZNF442, CSDC2, OLFML1,
DAPK1, DCAF12L2, TSHZ2, TMEM18, LINC01638, MAOB, MINDY4, SNORA11, PCDHB12, ZNF665, ZNF727, IFT52, CASP12, PPT2, CXXC1P1, FBXL7, COLEC11, WFS1, ATXN2, NTF3, SUPT3H, NINL, DCAF16, BICD1, FAM153B,
MAGED2, LINC02691, KANSL1L, ST3GAL4, HOXD3, USP51, RBMX, EEF1A1, ZNF577, LINC00473, RESF1, SLF2, DIO3, C11orf96, RBM12B, LINC00316, RPS3, ZNF300, CEP290, EVC2, ZNF609, NDN, RPL13, ID2, CASC15,
PTCH2, MAMDC2-AS1, ABCA10, SNORA11G, NAXD, ZNF626, HNMT, ISLR, ARMH4, NDNF, GLG1, SPIN1, PNMA6E, NPHP3, SMG6, FBXO17, CHST3, KPNA5, ABRAXAS1, FZD3, RNF180, ZDHHC15, PWRN3, NR4A1, MOB3B

Transcription factor: LHX9 (LIM homeobox 9)
